GO term: NuA3a histone acetyltransferase complex
Species: Saccharomyces cerevisiae S288C
Database: Gene Ontology annotations
Description: A NuA3 complex that catalyzes the acetylation of Histone H3. In S. cerevisiae, this complex consists of Eaf6p, Nto1p, Sas3p, Taf14p, Yng1p and associates with H3K4me3 using Yng1p.
Identifier: GO:1990467
Parent terms: is a NuA3 histone acetyltransferase complex
Aspect: cellular component
Evidence codes: IBA biological aspect of ancestor; IDA direct assay; IPI physical interaction

Genes annotated directly (5):
- EAF6 (Eaf6p): part of, IPI PMID:17157260; IDA PMID:25104842
- NTO1 (Nto1p): part of, IPI PMID:17157260; IDA PMID:25104842
- SAS3 (histone acetyltransferase): part of, IPI PMID:17157260; IDA PMID:25104842; IBA
- TAF14 (TATA-binding protein-associated factor TAF14): part of, IPI PMID:17157260; IDA PMID:25104842
- YNG1 (Yng1p): part of, IPI PMID:17157260; IDA PMID:25104842
